Organism: Macaca mulatta
Source: Gene Ontology annotations
Aspect: molecular function
Evidence codes: IEA electronic annotation

Genes annotated directly: enables, IEA (14):
- IL1A (interleukin 1 alpha)
- IL1B (interleukin 1 beta)
- IL1RN
- IL36A (interleukin 36 alpha)
- IL36B (interleukin 36 beta)
- IL36G (interleukin 36 gamma)
- IL36RN
- IL37 (interleukin 37)
- IL38 (interleukin 38)
- IRAK4
- MYD88 (MYD88 innate immune signal transduction adaptor)
- TLR5
- TLR9
- TRIP6

GO term: interleukin-1 receptor binding
Binding to an interleukin-1 receptor.
Identifier: GO:0005149
Parent terms: is a cytokine receptor binding; is a growth factor receptor binding
Child terms with annotated genes: interleukin-1, type I receptor binding (1); interleukin-1, type II receptor binding (1)
